neural plate (part 3 of 3)
Danio rerio, Alliance of Genome Resources curated wild-type expression

Portion of tissue that is the earliest recognizable dorsal ectodermal primordium of the central nervous system present near the end of gastrulation before infolding to form the neural keel; consists of a thickened pseudostratified epithelium.

Identifier: ZFA:0000132
Parent terms: is a anatomical entity; is a portion of tissue
Child terms with annotated genes: proneural cluster (10); presumptive floor plate (15); anterior neural plate (50); posterior neural plate (198); midbrain hindbrain boundary neural plate (25); neural plate border (10)
Aspect: zebrafish anatomy

Genes expressed here, continued:
- rfx2: (Segmentation:5-9 somites, RNA in situ); (Segmentation:1-4 somites, RNA in situ); 1 more
- itga5: (Segmentation:1-4 somites, RNA in situ); (Segmentation:5-9 somites, RNA in situ); 1 more
- ppat: (Gastrula:Bud, RNA in situ); (Segmentation:10-13 somites, RNA in situ); 7 more
- dhfr: (Segmentation:5-9 somites, RNA in situ); (Segmentation:1-4 somites, RNA in situ); 1 more
- myl9a: (Segmentation:10-13 somites, RNA in situ); (Segmentation:5-9 somites, RNA in situ); 1 more
- otpb: (Gastrula:Bud, RNA in situ) PMID:17180684
- fzd8a: (Gastrula:50%-epiboly, RNA in situ); (Gastrula:Shield, RNA in situ); 5 more
- polr1a: (Gastrula:Shield, RNA in situ); (Segmentation:5-9 somites, RNA in situ); 7 more
- irx4a: (Gastrula:Bud, RNA in situ) PMID:16217788; (Segmentation:1-4 somites, RNA in situ) PMID:16217788
- msx3 (muscle segment homeobox 3): (Segmentation:5-9 somites, RNA in situ); (Segmentation:10-13 somites, RNA in situ); 2 more
- barhl2: (Gastrula:Bud, RNA in situ) PMID:17341136; (Gastrula:90%-epiboly, RNA in situ) PMID:16448861; 1 more
- egln3: (Segmentation:5-9 somites, RNA in situ); (Segmentation:10-13 somites, RNA in situ); 1 more
- cd99l2: (Segmentation:5-9 somites, RNA in situ); (Segmentation:10-13 somites, RNA in situ); 1 more
- pole2: (Segmentation:10-13 somites, RNA in situ); (Segmentation:1-4 somites, RNA in situ); 1 more
- gli2a: (Segmentation:1-4 somites, RNA in situ); (Segmentation:5-9 somites, RNA in situ); 1 more
- zgc:77225: (Segmentation:10-13 somites, RNA in situ); (Segmentation:1-4 somites, RNA in situ); 1 more
- incenp: (Segmentation:10-13 somites, RNA in situ); (Segmentation:1-4 somites, RNA in situ); 1 more
- utp4: (Segmentation:10-13 somites, RNA in situ); (Segmentation:5-9 somites, RNA in situ); 1 more
- sb:cb288: (Gastrula:50%-epiboly, RNA in situ); (Gastrula:Germ-ring, RNA in situ); 4 more
- rxrga: (Segmentation:10-13 somites, RNA in situ); (Segmentation:5-9 somites, RNA in situ); 1 more
- klf6a: (Segmentation:10-13 somites, RNA in situ); (Segmentation:1-4 somites, RNA in situ); 1 more
- lbr: (Segmentation:1-4 somites, RNA in situ); (Segmentation:5-9 somites, RNA in situ); 1 more
- fsta (follistatin a): (Segmentation:1-4 somites, RNA in situ); (Segmentation:10-13 somites, RNA in situ); 1 more
- tnfsf10l: (Segmentation:5-9 somites, RNA in situ); (Segmentation:10-13 somites, RNA in situ); 1 more
- ptch2: (Gastrula:Bud, RNA in situ) PMID:15728669; (Gastrula:Bud, RNA in situ) PMID:25024229; 2 more
- dag1: (Segmentation:1-4 somites, RNA in situ); (Segmentation:10-13 somites, RNA in situ); 1 more
- nap1l4a: (Segmentation:1-4 somites, RNA in situ); (Segmentation:5-9 somites, RNA in situ); 1 more
- im:7160421: (Segmentation:10-13 somites, RNA in situ); (Segmentation:5-9 somites, RNA in situ); 1 more
- lft1: (Gastrula:Germ-ring, RNA in situ); (Gastrula:Bud, RNA in situ); 4 more
- zswim5 (zinc finger, SWIM-type containing 5): (Segmentation:10-13 somites, RNA in situ); (Segmentation:5-9 somites, RNA in situ); 1 more
- six3a: (Gastrula:Bud, RNA in situ) PMID:15996547; (Gastrula:Bud, RNA in situ) PMID:15908775; 4 more
- id:ibd2249: (Segmentation:5-9 somites, RNA in situ)
- cdh2: (Gastrula:Bud, RNA in situ) PMID:17826762; (Segmentation:1-4 somites, RNA in situ) PMID:18572157; 2 more
- smurf1: (Segmentation:5-9 somites, RNA in situ); (Segmentation:10-13 somites, RNA in situ); 1 more
- pa2g4a: (Segmentation:10-13 somites, RNA in situ); (Segmentation:5-9 somites, RNA in situ); 1 more
- msx1a: (Gastrula:75%-epiboly, RNA in situ); (Gastrula:50%-epiboly, RNA in situ); 6 more
- rpf2: (Segmentation:1-4 somites, RNA in situ); (Segmentation:5-9 somites, RNA in situ); 1 more
- otx1: (Gastrula:Bud, RNA in situ); (Gastrula:Bud, RNA in situ) PMID:8619954; 10 more
- mpped2 (metallophosphoesterase domain containing 2b): (Segmentation:1-4 somites, RNA in situ); (Gastrula:90%-epiboly, RNA in situ) PMID:15820136; 3 more
- sb:cb571: (Segmentation:1-4 somites, RNA in situ); (Segmentation:5-9 somites, RNA in situ); 1 more
- cxadr: (Segmentation:10-13 somites, RNA in situ); (Segmentation:1-4 somites, RNA in situ); 1 more
- neurog1: (Gastrula:Germ-ring, RNA in situ); (Gastrula:50%-epiboly, RNA in situ); 23 more
- fzd8b: (Gastrula:90%-epiboly, RNA in situ); (Gastrula:Germ-ring, RNA in situ); 4 more
- cdon: (Segmentation:5-9 somites, RNA in situ); (Segmentation:10-13 somites, RNA in situ); 1 more
- atad5a: (Segmentation:10-13 somites, RNA in situ); (Segmentation:1-4 somites, RNA in situ); 1 more
- oprd1a: (Gastrula:Bud, RNA in situ) PMID:23226419
- col4a5: (Segmentation:1-4 somites, RNA in situ); (Segmentation:5-9 somites, RNA in situ); 1 more
- thumpd3: (Segmentation:1-4 somites, RNA in situ); (Segmentation:5-9 somites, RNA in situ); 1 more
- im:7137339: (Segmentation:10-13 somites, RNA in situ); (Segmentation:5-9 somites, RNA in situ); 1 more
- oxa1l: (Segmentation:5-9 somites, RNA in situ); (Segmentation:1-4 somites, RNA in situ); 1 more
- kars1: (Segmentation:5-9 somites, RNA in situ); (Segmentation:1-4 somites, RNA in situ); 1 more
- im:7140684: (Segmentation:10-13 somites, RNA in situ); (Segmentation:1-4 somites, RNA in situ); 1 more
- lmx1ba (LIM homeobox transcription factor 1, beta a): (Gastrula:Bud, RNA in situ) PMID:15944182
- mibp2: (Segmentation:1-4 somites, RNA in situ); (Segmentation:5-9 somites, RNA in situ); 1 more
- hif1an: (Segmentation:5-9 somites, RNA in situ)
- ildr2b: (Segmentation:5-9 somites, RNA in situ); (Segmentation:1-4 somites, RNA in situ); 1 more
- irx3a: (Gastrula:Bud, RNA in situ) PMID:17164418
- bmp7a: (Segmentation:1-4 somites, RNA in situ) PMID:10662635
- si:ch211-170d8.2: (Gastrula:75%-epiboly, RNA in situ); (Gastrula:Germ-ring, RNA in situ); 4 more
- rnd3a: (Segmentation:5-9 somites, RNA in situ); (Segmentation:10-13 somites, RNA in situ); 1 more
- zfp36l1a (ZFP36 like 1 zinc finger CCCH-type a): (Segmentation:1-4 somites, RNA in situ); (Segmentation:5-9 somites, RNA in situ); 1 more
- six3b: (Segmentation:1-4 somites, RNA in situ) PMID:17692837
- mtr: (Segmentation:5-9 somites, RNA in situ); (Segmentation:10-13 somites, RNA in situ); 1 more
- tnikb: (Segmentation:1-4 somites, RNA in situ); (Segmentation:10-13 somites, RNA in situ); 1 more
- tcf7l1a: (Segmentation:1-4 somites, RNA in situ); (Segmentation:10-13 somites, RNA in situ); 1 more
- dpysl2b: (Segmentation:5-9 somites, RNA in situ) PMID:22898304
- sox11a: (Gastrula:90%-epiboly, RNA in situ); (Gastrula:Shield, RNA in situ); 6 more
- impdh2: (Segmentation:1-4 somites, RNA in situ); (Segmentation:10-13 somites, RNA in situ); 1 more
- hes3: (Segmentation:1-4 somites, RNA in situ); (Segmentation:1-4 somites, RNA in situ) PMID:15716337; 13 more
- etv5a: (Segmentation:5-9 somites, RNA in situ); (Gastrula:Bud, RNA in situ)
- sb:cb653: (Segmentation:1-4 somites, RNA in situ); (Segmentation:5-9 somites, RNA in situ); 1 more
- hes1: (Gastrula:75%-epiboly, RNA in situ); (Gastrula:50%-epiboly, RNA in situ); 5 more
- msx1b: (Segmentation:5-9 somites, RNA in situ) PMID:15753045; (Segmentation:5-9 somites, RNA in situ) PMID:16631154; 5 more
- ccn2b: (Segmentation:5-9 somites, RNA in situ) PMID:20503371
- id2b: (Segmentation:1-4 somites, RNA in situ); (Segmentation:10-13 somites, RNA in situ); 1 more
- exosc4: (Segmentation:1-4 somites, RNA in situ); (Segmentation:10-13 somites, RNA in situ); 1 more
- acss1: (Segmentation:5-9 somites, RNA in situ); (Segmentation:10-13 somites, RNA in situ); 1 more
- hoxb1a (homeobox B1a): (Segmentation:5-9 somites, RNA in situ); (Gastrula:90%-epiboly, RNA in situ) PMID:15175248; 4 more
- fgfr3: (Segmentation:10-13 somites, RNA in situ); (Segmentation:1-4 somites, RNA in situ); 1 more
- zic1: (Segmentation:1-4 somites, RNA in situ) PMID:17503076; (Gastrula:90%-epiboly, RNA in situ); 13 more
- nkx1-2a: (Segmentation:10-13 somites, RNA in situ); (Segmentation:1-4 somites, RNA in situ) PMID:20463883; 2 more
- marveld1: (Segmentation:1-4 somites, RNA in situ); (Segmentation:10-13 somites, RNA in situ); 1 more
- lrpprc: (Segmentation:10-13 somites, RNA in situ); (Segmentation:5-9 somites, RNA in situ); 1 more
- mylipa: (Segmentation:10-13 somites, RNA in situ); (Segmentation:5-9 somites, RNA in situ); 1 more
- wnt10b: (Segmentation:1-4 somites, RNA in situ); (Segmentation:5-9 somites, RNA in situ); 1 more
- nr2e1: (Gastrula:Bud, RNA in situ) PMID:17127102
- zp2.6: (Segmentation:10-13 somites, RNA in situ); (Segmentation:1-4 somites, RNA in situ); 1 more
- cyp26c1: (Gastrula:90%-epiboly, RNA in situ) PMID:15979416; (Gastrula:Bud, RNA in situ) PMID:15979416
- oprm1: (Gastrula:Bud, RNA in situ) PMID:23226419
- lrmda: (Segmentation:5-9 somites, RNA in situ); (Segmentation:10-13 somites, RNA in situ); 1 more
- onecutl: (Segmentation:10-13 somites, RNA in situ); (Segmentation:5-9 somites, RNA in situ); 1 more
- tsc22d1: (Segmentation:10-13 somites, RNA in situ); (Segmentation:5-9 somites, RNA in situ); 1 more
- stm: (Gastrula:75%-epiboly, RNA in situ); (Segmentation:5-9 somites, RNA in situ); 7 more
- col15a1b: (Segmentation:1-4 somites, RNA in situ); (Segmentation:5-9 somites, RNA in situ); 1 more
- ascl1b: (Segmentation:1-4 somites, RNA in situ); (Segmentation:10-13 somites, RNA in situ); 2 more
- sox19a: (Segmentation:5-9 somites, RNA in situ); (Segmentation:1-4 somites, RNA in situ) PMID:16408288; 12 more
- gnl2: (Segmentation:5-9 somites, RNA in situ); (Segmentation:1-4 somites, RNA in situ); 1 more
- gdf6a: (Gastrula:90%-epiboly, RNA in situ) PMID:7734395; (Gastrula:Bud, RNA in situ) PMID:7734395; 3 more
- lbx1b: (Segmentation:5-9 somites, RNA in situ); (Segmentation:10-13 somites, RNA in situ); 1 more
- slit2: (Gastrula:Bud, RNA in situ) PMID:11161558
- elmo3: (Segmentation:10-13 somites, RNA in situ); (Segmentation:5-9 somites, RNA in situ); 1 more
- kdm7aa: (Segmentation:1-4 somites, RNA in situ); (Segmentation:10-13 somites, RNA in situ); 1 more
- aamp: (Segmentation:5-9 somites, RNA in situ); (Segmentation:1-4 somites, RNA in situ); 1 more
- dhrs3a: (Segmentation:10-13 somites, RNA in situ); (Segmentation:5-9 somites, RNA in situ); 1 more
- nova2: (Segmentation:1-4 somites, RNA in situ); (Segmentation:10-13 somites, RNA in situ); 1 more
- gart: (Segmentation:10-13 somites, RNA in situ); (Segmentation:1-4 somites, RNA in situ); 1 more
- nifk: (Segmentation:5-9 somites, RNA in situ); (Segmentation:10-13 somites, RNA in situ); 1 more
- klf17: (Segmentation:1-4 somites, RNA in situ); (Segmentation:5-9 somites, RNA in situ); 1 more
- grwd1: (Gastrula:Bud, RNA in situ); (Segmentation:10-13 somites, RNA in situ); 7 more
- coro2aa: (Segmentation:5-9 somites, RNA in situ); (Segmentation:10-13 somites, RNA in situ); 1 more
- hoxb6a: (Segmentation:10-13 somites, RNA in situ); (Segmentation:1-4 somites, RNA in situ); 1 more
- pax2a: (Gastrula:Bud, RNA in situ) PMID:16019189; (Gastrula:Bud, RNA in situ) PMID:15996547; 8 more
- lmbr1l: (Gastrula:50%-epiboly, RNA in situ); (Gastrula:75%-epiboly, RNA in situ); 4 more
- shhb: (Segmentation:1-4 somites, RNA in situ) PMID:15677724
- amotl2a: (Segmentation:1-4 somites, RNA in situ); (Segmentation:10-13 somites, RNA in situ); 1 more
- vim (vimentin): (Segmentation:10-13 somites, RNA in situ); (Segmentation:1-4 somites, RNA in situ); 1 more
- gli1: (Segmentation:1-4 somites, RNA in situ); (Segmentation:5-9 somites, RNA in situ); 1 more
- ebf2: (Gastrula:Bud, RNA in situ) PMID:31520602
- im:7142667: (Segmentation:1-4 somites, RNA in situ); (Segmentation:5-9 somites, RNA in situ); 1 more
- fnbp1l: (Segmentation:1-4 somites, RNA in situ); (Segmentation:10-13 somites, RNA in situ); 1 more
- mibp: (Segmentation:1-4 somites, RNA in situ); (Gastrula:Germ-ring, RNA in situ); 7 more
- robo4: (Segmentation:5-9 somites, RNA in situ); (Segmentation:10-13 somites, RNA in situ); 1 more
- lgr4: (Segmentation:5-9 somites, RNA in situ) PMID:21570488
- ptgdsb.2 (prostaglandin D2 synthase b, tandem duplicate 2): (Gastrula:75%-epiboly, RNA in situ); (Gastrula:Germ-ring, RNA in situ); 7 more
- arl3l1: (Segmentation:10-13 somites, RNA in situ); (Segmentation:5-9 somites, RNA in situ); 1 more
- alcama: (Segmentation:10-13 somites, RNA in situ); (Segmentation:1-4 somites, RNA in situ); 2 more
- fzd7a: (Segmentation:10-13 somites, RNA in situ); (Segmentation:1-4 somites, RNA in situ); 1 more
- osgn1: (Gastrula:90%-epiboly, RNA in situ); (Gastrula:Germ-ring, RNA in situ); 4 more
- snai2: (Segmentation:1-4 somites, RNA in situ); (Segmentation:5-9 somites, RNA in situ); 1 more
- ctbp2a: (Segmentation:1-4 somites, RNA in situ); (Segmentation:10-13 somites, RNA in situ); 1 more
- kctd15b: (Segmentation:1-4 somites, RNA in situ) PMID:20685732
- dlb (deltaB): (Segmentation:1-4 somites, RNA in situ) PMID:9425132; (Segmentation:5-9 somites, RNA in situ) PMID:9425132; 2 more
- otx2a: (Gastrula:Bud, RNA in situ) PMID:8619954; (Gastrula:Bud, RNA in situ); 6 more
- zic2b (zic family member 2 (odd-paired homolog, Drosophila) b): (Gastrula:Bud, RNA in situ); (Segmentation:1-4 somites, RNA in situ) PMID:17503076
- prickle1b: (Segmentation:5-9 somites, RNA in situ); (Segmentation:10-13 somites, RNA in situ); 1 more
- rxrgb: (Segmentation:10-13 somites, RNA in situ); (Segmentation:1-4 somites, RNA in situ); 1 more
- calm1b: (Segmentation:10-13 somites, RNA in situ); (Segmentation:1-4 somites, RNA in situ); 1 more
- pbdc1: (Segmentation:5-9 somites, RNA in situ); (Segmentation:10-13 somites, RNA in situ); 1 more
- bckdk: (Gastrula:50%-epiboly, RNA in situ); (Segmentation:10-13 somites, RNA in situ); 7 more
- noc4l: (Segmentation:1-4 somites, RNA in situ); (Segmentation:5-9 somites, RNA in situ); 1 more
- pou3f2a: (Segmentation:5-9 somites, RNA in situ); (Gastrula:Bud, RNA in situ)
- umps: (Segmentation:1-4 somites, RNA in situ); (Segmentation:5-9 somites, RNA in situ); 1 more
- scoca: (Gastrula:Bud, RNA in situ)
- sox1a: (Gastrula:Bud, RNA in situ) PMID:16408288
- desi2: (Segmentation:5-9 somites, RNA in situ); (Segmentation:10-13 somites, RNA in situ); 1 more
- znf32: (Gastrula:Bud, RNA in situ) PMID:27626680
- mtfr2: (Segmentation:5-9 somites, RNA in situ); (Segmentation:1-4 somites, RNA in situ); 1 more
- znf710a: (Segmentation:10-13 somites, RNA in situ); (Segmentation:5-9 somites, RNA in situ); 1 more
- rpl7l1: (Segmentation:10-13 somites, RNA in situ); (Segmentation:5-9 somites, RNA in situ); 1 more
- znf503: (Segmentation:10-13 somites, RNA in situ); (Segmentation:1-4 somites, RNA in situ); 1 more
- ncoa3: (Segmentation:1-4 somites, RNA in situ); (Segmentation:10-13 somites, RNA in situ); 1 more
- lhx2b: (Gastrula:Bud, RNA in situ) PMID:16436624
- rtca: (Segmentation:1-4 somites, RNA in situ); (Segmentation:10-13 somites, RNA in situ); 1 more
- col1a1a: (Segmentation:5-9 somites, RNA in situ); (Segmentation:1-4 somites, RNA in situ); 1 more
- dlx4b: (Segmentation:1-4 somites, RNA in situ); (Segmentation:10-13 somites, RNA in situ); 1 more
- spout1: (Segmentation:5-9 somites, RNA in situ); (Segmentation:10-13 somites, RNA in situ); 1 more
- snw1 (SNW domain containing 1): (Segmentation:5-9 somites, RNA in situ) PMID:21358802; (Segmentation:1-4 somites, RNA in situ) PMID:21358802
- mecom: (Segmentation:1-4 somites, RNA in situ) PMID:24309209
- elavl3: (Segmentation:1-4 somites, RNA in situ) PMID:23796905; (Segmentation:1-4 somites, RNA in situ) PMID:10529416; 7 more
- hoxd11a: (Segmentation:10-13 somites, RNA in situ); (Segmentation:1-4 somites, RNA in situ); 1 more
- prdm1a: (Gastrula:90%-epiboly, RNA in situ) PMID:15680355; (Segmentation:5-9 somites, RNA in situ) PMID:15680355; 5 more
- mdkb: (Gastrula:Bud, RNA in situ) PMID:20463883; (Gastrula:Bud, RNA in situ); 8 more
- slc25a12: (Segmentation:1-4 somites, RNA in situ); (Segmentation:5-9 somites, RNA in situ); 1 more

Further genes annotated to more specific terms (119):
- dclk2a (doublecortin like kinase 2a)
- mnx2a (motor neuron and pancreas homeobox 2a)
- rbp7b (retinol binding protein 7b, cellular)
- myo15aa (myosin XVAa)
- dbx1a (developing brain homeobox 1a)
- ca8 (carbonic anhydrase 8 (inactive))
- sema3d (sema domain, immunoglobulin domain (Ig), short basic domain, secreted, (semaphorin) 3D)
- si:ch1073-184j22.2 (si:ch1073-184j22.2)
- stra6 (signaling receptor and transporter of retinol STRA6)
- casz1 (castor zinc finger 1)
- scarb2a (scavenger receptor class B, member 2a)
- dnai4 (dynein axonemal intermediate chain 4)
- tenm4 (teneurin transmembrane protein 4)
- cux2a (cut like homeobox 2a)
- stk40 (serine/threonine kinase 40)
- sox21a (SRY-box transcription factor 21a)
- cntfr (ciliary neurotrophic factor receptor)
- arhgef2a (Rho/Rac guanine nucleotide exchange factor 2a)
- ccnjl (cyclin J like)
- efemp2b (EGF-like fibulin extracellular matrix protein 2b)
- eif4ebp3l (eukaryotic translation initiation factor 4E binding protein 3, like)
- hs6st1a (heparan sulfate 6-O-sulfotransferase 1a)
- neo1a (neogenin 1a)
- nr2f2 (nuclear receptor subfamily 2, group F, member 2)
- mid1ip1l (MID1 interacting protein 1, like)
- tshz1 (teashirt zinc finger homeobox 1)
- spry2 (sprouty RTK signaling antagonist 2)
- rgmd (RGM domain family, member D)
- large2 (LARGE xylosyl- and glucuronyltransferase 2)
- sb:cb312 (sb:cb312)
- dlx5a (distal-less homeobox 5a)
- lbx1a (ladybird homeobox 1a)
- cnp (2',3'-cyclic nucleotide 3' phosphodiesterase)
- sox13 (SRY-box transcription factor 13)
- hoxa3a (homeobox A3a)
- irx5a (iroquois homeobox 5a)
- ndel1b (nudE neurodevelopment protein 1-like 1b)
- rras2 (RAS related 2)
- en2b (engrailed homeobox 2b)
- lft2 (lefty2)
- zbtb10 (zinc finger and BTB domain containing 10)
- osr2 (odd-skipped related transciption factor 2)
- tgif1 (TGFB-induced factor homeobox 1)
- ephb4a (eph receptor B4a)
- dusp6 (dual specificity phosphatase 6)
- kdm5bb (lysine demethylase 5Bb)
- rap1b (RAP1B, member of RAS oncogene family)
- btg1 (BTG anti-proliferation factor 1)
- gars1 (glycyl-tRNA synthetase 1)
- badb (BCL2 associated agonist of cell death b)
- ddit4 (DNA damage inducible transcript 4)
- sspo (SCO-spondin)
- grhl2b (grainyhead like transcription factor 2b)
- spry1 (sprouty homolog 1, antagonist of FGF signaling (Drosophila))
- tpm3 (tropomyosin 3)
- ptgr2 (prostaglandin reductase 2)
- auts2b (activator of transcription and developmental regulator AUTS2 b)
- efnb2a (ephrin B2a)
- rgma (repulsive guidance molecule BMP co-receptor a)
- foxj1a (forkhead box J1a)
- tcf7l2 (transcription factor 7 like 2)
- sb:cb592 (sb:cb592)
- epha4a (eph receptor A4a)
- tfe3a (transcription factor binding to IGHM enhancer 3a)
- clic4 (CLIC family member 4)
- dcc (DCC netrin 1 receptor)
- ppp1r14ab (protein phosphatase 1, regulatory (inhibitor) subunit 14Ab)
- azin1a (antizyme inhibitor 1a)
- wnt4 (wingless-type MMTV integration site family, member 4)
- im:7138733 (im:7138733)
- uacab (uveal autoantigen with coiled-coil domains and ankyrin repeats b)
- pcna (proliferating cell nuclear antigen)
- twist1b (twist family bHLH transcription factor 1b)
- sfrp5 (secreted frizzled-related protein 5)
- nisch (nischarin)
- serinc5 (serine incorporator 5)
- phox2a (paired like homeobox 2A)
- bdnf (brain derived neurotrophic factor)
- dner (delta/notch like EGF repeat containing)
- pdzrn3b (PDZ domain containing RING finger 3b)
- cxcr4a (C-X-C motif chemokine receptor 4a)
- dusp2 (dual specificity phosphatase 2)
- sox9a (SRY-box transcription factor 9a)
- foxg1b (forkhead box G1b)
- btg2 (BTG anti-proliferation factor 2)
- her4.5 (hairy-related 4, tandem duplicate 5)
- hoxa2b (homeobox A2b)
- vox (ventral homeobox)
- st8sia1 (ST8 alpha-N-acetyl-neuraminide alpha-2,8-sialyltransferase 1)
- plekhh1 (pleckstrin homology, MyTH4 and FERM domain containing H1)
- btbd6a (BTB domain containing 6a)
- im:7158479
- bicra (BRD4 interacting chromatin remodeling complex associated protein)
- emx3 (empty spiracles homeobox 3)
- zdhhc16a (zDHHC palmitoyltransferase 16a)
- cyp26b1 (cytochrome P450 family 26 subfamily B member 1)
- egfl6 (EGF like domain multiple 6)
- phlda1 (pleckstrin homology-like domain, family A, member 1)
- entpd1 (ectonucleoside triphosphate diphosphohydrolase 1)
- lima1a (LIM domain and actin binding 1a)
- hoxb2a (homeobox B2a)
- prdm14 (PR domain containing 14)
- znf703 (zinc finger protein 703)
- foxd5 (forkhead box D5)
- cbfa2t2 (CBFA2/RUNX1 partner transcriptional co-repressor 2)
- foxj1b (forkhead box J1b)
- her11 (hairy-related 11)
- cxcr4b (C-X-C motif chemokine receptor 4b)
- desma (desmin a)
- sox10 (SRY-box transcription factor 10)
- lmf2b (lipase maturation factor 2b)
- etv4 (ETS variant transcription factor 4)
- sb:cb793 (sb:cb793)
- rnpep (arginyl aminopeptidase (aminopeptidase B))
- dbx1b (developing brain homeobox 1b)
- hs6st1b (heparan sulfate 6-O-sulfotransferase 1b)
- nkd1 (NKD inhibitor of WNT signaling pathway 1)
- col7a1l (collagen type VII alpha 1-like)
- nherf1a (NHERF family PDZ scaffold protein 1a)
